# SNAPC4 (small nuclear RNA activating complex polypeptide 4)

Organism: Homo sapiens
Source: ChEA3 tissue library, upper GI
Content: genes co-expressed with the factor in samples of this tissue

Co-expressed genes (300):
HCN2, MARS2, RELL2, ICE1, GNB2, RANGAP1, YWHAG, CCT6A, NOP2, EIF5A, LRPPRC, YBX1P10, IRAK1, SSU72L2, GJA3, ACTBP1, EIF3B, HMGA1P1, NUCLEOLIN, VAX2, AL021546.6, RP11-244F12.1, NUP188, IQCJ-SCHIP1, ACTBP2,
ANXA2P1, KRT8P14, NSUN2, SSU72L5, CCT5, FIBCD1, XRCC6P2, CCT5P2, HNRNPA3P12, RP11-989E6.13, POTEF, HOXD13, UBQLN4P1, FSCN1, RP11-603B24.2, HMX1, SNRPFP1, POM121, MTSS2, NECAB2, ULBP3, TSSK6, HOXD11, YBX1P2, NEK2P4,
F12, GPRIN1, KRT8P18, CHTF8, SLC9A3P2, KRT8P13, ATIC, KRT9, CCAR2, VAV2, RP11-262H14.5, FAM53A, AHCY, TEX19, SSTR5, TSSK5P, CAV1, SPANXC, UNC13D, VOPP1, KLK14, SRP9P1, HSPD1, PRNP, TIGD3,
POTEKP, CTD-2033A16.2, YWHAZP2, ARF3, CDH3, COL17A1, XRCC6P5, ACTG1P15, SCD, HSPD1P5, EEF1A1P16, TLX1, AC097711.1, PKMP5, RP11-343C2.11, RANP6, CHCHD2P2, SAPCD2, AC083899.3, WASHC5, RP11-447H19.1, PRPS1P2, GAPDHP69, GAPDHP38, KRT8P8,
GAPDHP58, ACTG1P19, ACTL8, CCT3, TPD52L2, GPC1, YWHAZP4, ELFN2, RP11-500M8.7, TOMM34, TUBB2BP1, HNRNPA1P8, RP11-815J4.7, TKT, NRG1, PSME2P2, HOXC9, NDC1, MYBL2, EIF3FP3, AC002985.3, EIF4A1P10, PODXL2, HSP90AB1, RP11-61N20.3,
RP11-630I5.1, SENP3-EIF4A1, KRT8P48, CGB5, SCDP1, ANXA2P3, ALX4, LHX3, HOXC10, RP11-146E13.5, CYP26C1, MCM7, KRT8P7, KRT18P28, GAPDHP21, SLC7A5, NOLC1, OR2AG2, PKM, CTC-512J14.7, CHCHD2P8, RP11-69M1.3, ACTG1P11, ACTG1P2, GAPDHP65,
SLC3A2, CGB8, CDC25B, EIF4A1P7, XXBAC-B444P24.10, PFN1, ALG1L6P, SNX5P1, UCN2, CTD-2135J3.4, HOXC13, SLC25A5P5, HTR6, RP11-571M6.15, AC005336.4, YBX1, FASN, ATP5MF-PTCD1, MYH9, HDGF, PADI3, HNRNPA3P10, WNT3A, LGALS3BP, RP11-193H5.2,
C1QL4, RP11-540B6.2, CEP55, PSPHP1, ACTB, ZC3H7B, RP11-488L18.1, MYOF, GEMIN8P4, UBE2SP1, AEN, KRT17P3, RP5-961K14.1, CRYBB2, HK2P1, HSPE1P3, EGFR, TRIM11, PXN, FERMT1, NCOA5, PLK1, RP11-216L13.21, GNRHR2P1, LPCAT1,
EEF1A1P2, EIF4G1, SPANXA1, SPANXA2, ITGA6, CSE1L, HIRA, ALDOA, HOXD12, RP11-274B21.4, MATN3, FAM201B, INHA, PAX7, SPR, KLK6, EIF4H, NSMF, WNT7B, PDIA3, ELAC2, KCNJ5-AS1, BYSL, DNAJA1P3, CTD-2313D3.1,
HSPA8P7, NKX1-2, RANP1, GAPDHP29, PPP1R26, AC013268.3, MTX1LP, HNRNPA1P26, PCNPP1, FOXM1, MCM4, SHMT2, UGT1A3, SH2D2A, CHCHD2, XPO6, GOT2, KLK9, STK35, EIF5AP4, RPL7AP58, RP11-9L18.2, ECEL1P2, DUSP5P1, OXCT2,
PLEC, EEF1A2, EEF1A1P26, HNRNPA3P1, KREMEN2, UBQLN1, GAPDHP46, NUP210, TUBB4B, CELSR3, PPIAP9, SETP14, ABHD17AP4, PKN3, SURF4, LL0XNC01-116E7.1, ARTN, LMNB2, TRIP13, HSPE1-MOB4, TOP1MT, HNRNPKP1, RP4-641G12.4, PPAN-P2RY11, ADAP1,
LMNB1, YWHAZ, MSN, ADRA1B, GART, RFWD3, ANXA8, HOXD9, TIMCCP1, CYCSP39, RP11-134K13.2, BOP1, TENT4A, CAPN1, ACTG1P23, EFNA2, KLK4, TEKTIP1, HMGA1P8, AC139143.2, IFI44, PSME3, ZNF768, ENTR1, AJUBA
